Phenotype: abnormal social/conspecific interaction behavior
Species: Mus musculus
Database: Mouse Genome Informatics, Mammalian Phenotype annotations of single-gene genotypes
Description: deviation of the normal behavior of animals towards each other
Identifier: MP:0002557
Synonyms: abnormal social behavior; abnormal social behaviour; abnormal socialization; neurological/behavioral: social/conspecific interaction anomalies; neurological/behavioural: social/conspecific interaction anomalies
Parent terms: is a abnormal behavior
Child terms with annotated genes: submission towards male mice (3); abnormal social investigation (176); abnormal parental behavior (179); abnormal sexual interaction (98); abnormal social play behavior (1); abnormal aggression towards conspecific (78); abnormal huddling behavior (4)
Further genes annotated only to more specific terms: 401

Genes whose perturbation gives this phenotype (49):
- Nbea (neurobeachin): Nbea<Tg(GH1)240BNec>/Nbea<+> PMID:23153818
- Shank3 (SH3 and multiple ankyrin repeat domains 3): Shank3<tm1.1Pfw>/Shank3<+>; Shank3<tm3.1Gfng>/Shank3<tm3.1Gfng> PMID:26687841; Shank3<tm2.2Yhj>/Shank3<tm2.2Yhj> PMID:27161151; 1 more
- Trap1 (TNF receptor-associated protein 1): Trap1<em1Iimcb>/Trap1<em1Iimcb> PMID:39333440; Trap1<em1Iimcb>/Trap1<+> PMID:39333440
- Dvl1 (dishevelled segment polarity protein 1): Dvl1<tm1Awb>/Dvl1<tm1Awb> PMID:9298901
- Grin1 (glutamate receptor, ionotropic, NMDA1 (zeta 1)): Grin1<tm1Bhk>/Grin1<tm1Bhk> PMID:10481908; Grin1<tm1.1Phs>/Grin1<+> PMID:10729336
- Gabrb3 (GABRB3, gamma-aminobutyric acid type A receptor subunit beta 3): Gabrb3<tm1Geh>/Gabrb3<tm1Geh> PMID:17983671
- Septin5 (septin 5): Septin5<tm1Wtr>/Septin5<tm1Wtr> PMID:19240081
- Cnr1 (cannabinoid receptor 1): Cnr1<tm1Map>/Cnr1<tm1Map> PMID:15078564
- Sctr (secretin receptor): Sctr<tm1Brd>/Sctr<tm1Brd> PMID:17008357
- Lgals1 (lectin, galactose binding, soluble 1): Lgals1<tm1Rob>/Lgals1<tm1Rob> PMID:23118208
- Camk2a (calcium/calmodulin-dependent protein kinase II alpha): Camk2a<em1Rjco>/Camk2a<em1Rjco> PMID:28130356
- Tbr1 (T-box brain transcription factor 1): Tbr1<tm1.1Csbd>/Tbr1<+> PMID:31680851
- Ntan1 (N-terminal Asn amidase): Ntan1<tm1Avar>/Ntan1<tm1Avar> PMID:10805755
- Disc1 (disrupted in schizophrenia 1): Disc1<Rgsc1393>/Disc1<Rgsc1393> PMID:17481393; Disc1<Rgsc1393>/Disc1<+> PMID:17481393
- Edn3 (endothelin 3): Edn3<tmgc48>/Edn3<tmgc48>
- Syngap1 (synaptic Ras GTPase activating protein 1 homolog (rat)): Syngap1<tm1Rlh>/Syngap1<+> PMID:19145222
- Ank2 (ankyrin 2, brain): Ank2<em1Bnt>/Ank2<em1Bnt> PMID:31285321; Ank2<tm1Bnt>/Ank2<tm1Bnt> PMID:31285321
- Vrk3 (vaccinia related kinase 3): Vrk3<Gt(YTA189)Byg>/Vrk3<Gt(YTA189)Byg> PMID:28899869
- L1cam (L1 cell adhesion molecule): L1cam<tm1Sor>/Y PMID:9580664
- Rorb (RAR-related orphan receptor beta): Rorb<tm1Mba>/Rorb<tm1Mba> PMID:9670004
- Rtn4r (reticulon 4 receptor): Rtn4r<rgsc1836>/Rtn4r<rgsc1836> PMID:21645550
- tmgc41: tmgc41/tmgc41
- Oxt (oxytocin): Oxt<tm1Zuk>/Oxt<tm1Zuk> PMID:10888874
- Gstm1 (glutathione S-transferase, mu 1): Gstm1<tm1Gcw>/Gstm1<tm1Gcw> PMID:20178820
- tmgc10: tmgc10/tmgc10
- Arsk (arylsulfatase K): Arsk<tm1b(KOMP)Wtsi>/Arsk<tm1b(KOMP)Wtsi> PMID:32856704
- Jakmip1 (janus kinase and microtubule interacting protein 1): Jakmip1<tm1(KOMP)Vlcg>/Jakmip1<tm1(KOMP)Vlcg> PMID:26627310
- Caskin1 (CASK interacting protein 1): Caskin1<tm1.1Tayk>/Caskin1<tm1.1Tayk> PMID:30359304
- Akr1c14 (aldo-keto reductase family 1, member C14): Akr1c14<tm1.1Penn>/Akr1c14<tm1.1Penn> PMID:34400844
- Grin2b (glutamate receptor, ionotropic, NMDA2B (epsilon 2)): Grin2b<tm1.1(Grin2a)Bjha>/Grin2b<tm1.1(Grin2a)Bjha> PMID:22153375
- Maoa (monoamine oxidase A): Maoa<Tg(H2-K1-Ifnb1)8Seif>/Y PMID:7792602; Maoa<Tg(H2-K1-Ifnb1)8Seif>/? PMID:7792602
- Tbx1 (T-box 1): Tbx1<tm1Bem>/Tbx1<+> PMID:21908517
- Dlgap4 (DLG associated protein 4): Dlgap4<Gt(XH723)Byg>/Dlgap4<Gt(XH723)Byg> PMID:30664629
- Cbarp (calcium channel, voltage-dependent, beta subunit associated regulatory protein): Cbarp<tm1.1Yamo>/Cbarp<tm1.1Yamo> PMID:26136667
- Garem2 (GRB2 associated regulator of MAPK1 subtype 2): Garem2<tm1.2Hkon>/Garem2<tm1.2Hkon> PMID:31718706
- Lsamp (limbic system-associated membrane protein): Lsamp<tm1Jinn>/Lsamp<tm1Jinn> PMID:20888367
- Kalrn (kalirin, RhoGEF kinase): Kalrn<tm1Ppen>/Kalrn<tm1Ppen> PMID:19625617
- Brd7 (bromodomain containing 7): Brd7<tm1.2Ligy>/Brd7<tm1.2Ligy> PMID:25721744
- Slc6a1 (solute carrier family 6 (neurotransmitter transporter, GABA), member 1): Slc6a1<tm1Mlit>/Slc6a1<tm1Mlit> PMID:23922840
- Cadps2 (Ca2+-dependent activator protein for secretion 2): Cadps2<tm1Tfr>/Cadps2<tm1Tfr> PMID:17380209
- Ar (androgen receptor): Ar<Tfm>/Y PMID:5452809
- Tafa3 (TAFA chemokine like family member 3): Tafa3<em1Hssh>/Tafa3<em1Hssh> PMID:29184127
- Grin3b (glutamate receptor, ionotropic, NMDA3B): Grin3b<tm1Yaha>/Grin3b<tm1Yaha> PMID:17880385
- En2 (engrailed 2): En2<tm1Alj>/En2<tm1Alj> PMID:16935268
- Spata13 (spermatogenesis associated 13): Spata13<em1(IMPC)H>/Spata13<em1(IMPC)H> PMID:31020388
- Lgals3 (lectin, galactose binding, soluble 3): Lgals3<tm1Poi>/Lgals3<tm1Poi> PMID:23118208
- Myt1l (myelin transcription factor 1-like): Myt1l<em1Jdd>/Myt1l<+> PMID:34614421
- Ehmt1 (euchromatic histone methyltransferase 1): Ehmt1<tm1Yshk>/Ehmt1<+> PMID:19896504
- Chd8 (chromodomain helicase DNA binding protein 8): Chd8<tm1.1Csbd>/Chd8<+> PMID:30104731
